Organism: Homo sapiens
Source: miEAA, miRTarBase mature

microRNAs (11):
- hsa-miR-6743-5p
- hsa-miR-423-5p
- hsa-miR-4713-3p
- hsa-miR-486-3p
- hsa-miR-4688
- hsa-miR-769-3p
- hsa-miR-6721-5p
- hsa-miR-4442
- hsa-miR-335-5p
- hsa-miR-638
- hsa-miR-450b-3p

microRNA set: MFGE8
